Disease: opisthorchiasis
Species: Drosophila melanogaster
Database: Alliance of Genome Resources disease annotations
Description: A parasitic helminthiasis infectious disease that involves parasitic infection of the liver, pancreas and gall bladder by Opisthorchis viverrini or Opisthorchis felineus. The symptoms include dyspepsia, abdominal pain, diarrhea, constipation, hepatomegaly, cholangitis, cholecystitis, and cholangiocarcinoma.
Identifier: DOID:13768
Synonyms: infection by Opisthorchis; opisthorchiases
Parent terms: is a gallbladder disease; is a pancreas disease; is a liver disease; is a fasciolopsiasis
Evidence codes: IEA electronic annotation

Associated genes (1):
- Arp3 (Actin-related protein 3): implicated via orthology, IEA based on ACTR3 (Hsa)
